Organism: Homo sapiens
Source: Harmonizome dataset Rummagene Transcription Factor Associations 2026
Set type: transcription factor
Association: gene-transcription factor associations from automated text-mining of biomedical literature
Measurement: association by text-mining

Genes (231):
ABHD3, ACACA, ACOT11, ADAM22, ADAMTS18, ADARB1, ADARB2, ADCY7, ADORA1, AGPAT4, AK4, AKNA, ALCAM, ANKRD35, ANKS1B, ANO5, ARAP2, ARFGEF3, ARGLU1, ARHGAP24, ARHGAP6, ARHGEF12, ARHGEF17, ARHGEF28, ARPP21,
ATP2B4, B3GALT5, BAIAP3, BBX, BCL11A, BCL11B, C2CD2, C2CD4C, CACNA1E, CACNG3, CACNG4, CADPS2, CALY, CCDC146, CCDC3, CCDC50, CD82, CDH12, CDH22, CDH8, CDHR1, CEP112, CFAP161, CFTR, CHD6,
CHD7, CHST8, CHST9, CMKLR1, CNR1, CNTN3, COL25A1, COL27A1, COLEC12, CPNE2, CPNE8, CRACR2A, CSGALNACT1, CTNNA2, DAGLA, DLG1, DLG2, DOC2B, DOCK4, DOCK8, DPP10, DPY19L1, DPYD, DTX2, EEF2K,
EFNB2, ELN, ENC1, EPB41L4A, ERC2, FAT1, FAT4, FBXL17, FGFR1, FREM1, FRMD3, FSTL5, GABRA1, GABRB1, GABRB2, GABRG3, GADL1, GALR1, GCA, GLCE, GLRA2, GNG2, GOLIM4, GRIA1, GRID2IP,
GRIK1, GRIK2, GRIN2D, GRM5, GRM8, GSN, GUCY1A1, HAP1, HS6ST1, HS6ST3, HTRA1, ITGAV, KCNA2, KCNAB3, KCNC2, KCND2, KCNH2, KCNH7, KCNK1, KCNK12, KCNK2, KCNQ3, KCNQ4, KCTD1, KCTD8,
KLF3, KLHDC8A, LAMA4, LCORL, LIMCH1, LRBA, LRP8, LRRC4, LRRC7, LRRN2, LRRTM4, MAF, MAMLD1, MAN1A1, MAP3K1, MAP7D2, MCTP1, MGAT4C, MMD2, MPPED1, MYO1D, MYRIP, N4BP2, NAV1, NCOA1,
NECTIN3, NEGR1, NETO2, NKAIN1, NPL, NPSR1, NPTXR, OPTN, P3H2, PACRG, PAM, PAPPA, PAX2, PDE7B, PDZRN4, PENK, PEPD, PGM2L1, PHACTR2, PIGN, PLCH1, PLCH2, PLD5, PLEKHA1, PLEKHG1,
PLPP3, PRKCA, PRMT8, PTH2R, PTPN13, PTPRB, PTPRF, PTPRR, PTPRT, RAB3C, RALYL, RASGRF1, RASGRF2, RERG, RGMA, RGS8, RGS9, RIMS1, RIPOR2, RNF115, ROBO2, SCPEP1, SDC2, SFMBT2, SFXN5,
SH2B2, SLC1A1, SLC24A3, SLC25A48, SLC38A4, SLC6A7, SLCO5A1, SLIT1, SMAD3, SSBP2, ST6GALNAC5, STAT5B, STK32A, SYT9, TAC1, THSD7B, TMEM64, TNFRSF1B, TOX3, TPM1, TPRG1, TRPS1, TSPAN5, VAT1L, VEZT,
VPS13C, WHRN, WSCD2, ZBBX, ZDHHC14, ZNF704

Gene list: PMC11801220-NIHMS2038999-supplement-15.xlsx-Exc-MAF-gene_MAF
Study: PMC11801220
